Organism: Homo sapiens
Source: Enrichr library lncHUB lncRNA Co-Expression
Set type: genes whose expression correlates most with the named gene across public RNA-seq samples
Resource: https://amp.pharm.mssm.edu/lnchub/

Genes (100):
- ACTR3C (actin related protein 3C)
- AGO2 (argonaute RISC catalytic component 2)
- AGO3 (argonaute RISC catalytic component 3)
- AKAP11 (A-kinase anchoring protein 11)
- ALMS1 (ALMS1 centrosome and basal body associated protein)
- ANKRD36B (ankyrin repeat domain 36B)
- ANKRD61 (ankyrin repeat domain 61)
- ARID1B (AT-rich interaction domain 1B)
- ARL5B (ARF like GTPase 5B)
- ATAD2B (ATPase family AAA domain containing 2B)
- BIRC6 (baculoviral IAP repeat containing 6)
- BOLL (boule RNA binding protein)
- BRCA2 (BRCA2 DNA repair associated)
- BRWD1 (bromodomain and WD repeat domain containing 1)
- BTBD18 (BTB domain containing 18)
- CCDC14 (coiled-coil domain containing 14)
- CD160 (CD160 molecule)
- CD200R1L (CD200 receptor 1 like)
- CLDN20 (claudin 20)
- DGKH (diacylglycerol kinase eta)
- DNAH14 (dynein axonemal heavy chain 14)
- EBLN2 (endogenous Bornavirus like nucleoprotein 2)
- ETDC (embryonic testis differentiation homolog C)
- FRYL (FRY like transcription coactivator)
- FSIP2 (fibrous sheath interacting protein 2)
- GCNT7 (glucosaminyl (N-acetyl) transferase family member 7)
- GDAP2 (ganglioside induced differentiation associated protein 2)
- GLIPR1L1 (GLIPR1 like 1)
- GPR18 (G protein-coupled receptor 18)
- GPR52 (G protein-coupled receptor 52)
- GPR82 (G protein-coupled receptor 82)
- INO80D (INO80 complex subunit D)
- INTS6 (integrator complex subunit 6)
- KCNRG (potassium channel regulator)
- KDM7A (lysine demethylase 7A)
- KMT2C (lysine methyltransferase 2C)
- LCOR (ligand dependent nuclear receptor corepressor)
- LDHAL6B (lactate dehydrogenase A like 6B)
- MAK (male germ cell associated kinase)
- MAP3K2 (mitogen-activated protein kinase kinase kinase 2)
- MBD5 (methyl-CpG binding domain protein 5)
- MMS22L (MMS22 like, DNA repair protein)
- MYSM1 (Myb like, SWIRM and MPN domains 1)
- N4BP2L2 (NEDD4 binding protein 2 like 2)
- NEBL (nebulette)
- NFAT5 (nuclear factor of activated T cells 5)
- NUFIP2 (nuclear FMR1 interacting protein 2)
- OCLM
- OR13H1 (olfactory receptor family 13 subfamily H member 1)
- OR8D2 (olfactory receptor family 8 subfamily D member 2)
- PBOV1 (prostate and breast cancer overexpressed 1)
- PHC3 (polyhomeotic homolog 3)
- PHIP (PHIP subunit of CUL4-Ring ligase complex)
- POU2F1 (POU class 2 homeobox 1)
- POU5F2 (POU domain class 5, transcription factor 2)
- PRSS48 (serine protease 48)
- PUS7L (pseudouridine synthase 7 like)
- RBM12B (RNA binding motif protein 12B)
- RBM15 (RNA binding motif protein 15)
- RC3H1 (ring finger and CCCH-type domains 1)
- RIF1 (replication timing regulatory factor 1)
- SFT2D2 (SFT2 domain containing 2)
- SHPRH (SNF2 histone linker PHD RING helicase)
- SLC60A2 (solute carrier family 60 member 2)
- SMG1 (SMG1 nonsense mediated mRNA decay associated PI3K related kinase)
- SPDYE1 (speedy/RINGO cell cycle regulator family member E1)
- SPDYE16 (speedy/RINGO cell cycle regulator family member E16)
- SPDYE2B (speedy/RINGO cell cycle regulator family member E2B)
- SPDYE5 (speedy/RINGO cell cycle regulator family member E5)
- SPRY3 (sprouty RTK signaling antagonist 3)
- SUGT1 (SGT1 assembly cochaperone of MIS12 kinetochore complex)
- TAS2R13 (taste 2 receptor member 13)
- TAS2R19 (taste 2 receptor member 19)
- TAS2R20 (taste 2 receptor member 20)
- TAS2R3 (taste 2 receptor member 3)
- TAS2R30 (taste 2 receptor member 30)
- TAS2R31 (taste 2 receptor member 31)
- TAS2R4 (taste 2 receptor member 4)
- TAS2R43 (taste 2 receptor member 43)
- TAS2R46 (taste 2 receptor member 46)
- TAS2R50 (taste 2 receptor member 50)
- TEX50 (testis expressed 50)
- TMPPE (transmembrane protein with metallophosphoesterase domain)
- TRIM13 (tripartite motif containing 13)
- TXNDC8 (thioredoxin domain containing 8)
- TYW5 (tRNA-yW synthesizing protein 5)
- UBN2 (ubinuclein 2)
- USP45 (ubiquitin specific peptidase 45)
- VPS13C (vacuolar protein sorting 13 homolog C)
- WDR74 (WD repeat domain 74)
- XPO4 (exportin 4)
- ZMYM2 (zinc finger MYM-type containing 2)
- ZNF124 (zinc finger protein 124)
- ZNF292 (zinc finger protein 292)
- ZNF451 (zinc finger protein 451)
- ZNF460 (zinc finger protein 460)
- ZNF518A (zinc finger protein 518A)
- ZNF724 (zinc finger protein 724)
- ZNF81 (zinc finger protein 81)
- ZNF852 (zinc finger protein 852)

Set: DIAPH3-AS2
